microRNA set: GO0060528 secretory columnal luminar epithelial cell differentiation involved in prostate glandular acinus development
Species: Mus musculus
Database: miEAA, miRWalk GO mature

microRNAs (3):
- mmu-miR-7b-5p
- mmu-miR-146a-5p
- mmu-miR-34a-5p
